GO term: ephrin receptor activity
Species: Danio rerio
Database: Gene Ontology annotations
Description: Combining with an ephrin receptor ligand to initiate a change in cell activity.
Identifier: GO:0005003
Synonyms: Eph receptor activity
Parent terms: is a transmembrane receptor protein tyrosine kinase activity
Child terms with annotated genes: GPI-linked ephrin receptor activity (1); transmembrane-ephrin receptor activity (3)
Aspect: molecular function
Evidence codes: IEA electronic annotation; ISS sequence or structural similarity

Genes annotated directly (1):
- ephb3a (eph receptor B3a): enables, ISS

Genes annotated directly: enables, IEA (15):
- ephb4a (eph receptor B4a)
- ephb6 (eph receptor B6)
- ephb3b (eph receptor B3b)
- ephb2b (eph receptor B2b)
- epha2b (eph receptor A2 b)
- epha8 (eph receptor A8)
- epha7 (eph receptor A7)
- epha4l (eph receptor A4, like)
- ephb1 (EPH receptor B1)
- epha4b (eph receptor A4b)
- epha3 (eph receptor A3)
- ek1 (eph-like kinase 1)
- ephb2a (eph receptor B2a)
- ephb4b (eph receptor B4b)
- epha6 (eph receptor A6)
